Organism: Mus musculus
Source: NCI-Nature Pathway Interaction Database, Enrichment Map gene sets
Note: members projected from human orthologs

Genes (65):
Abl1, Acd, Akt1, Atm, Blm, Ccnd1, Cdkn1b, Dkc1, E2f1, Egf, Egfr, Esr1, Fos, Hdac1, Hdac2, Hnrnpc, Hsp90aa1, Hus1, Ifnar2, Ifng, Il2, Irf1, Jun, Mapk1, Mapk3,
Max, Mre11a, Mtor, Mxd1, Myc, Nbn, Nfkb1, Nr2f2, Parp2, Pif1, Pinx1, Pot1a, Rad1, Rad50, Rad9a, Rbbp4, Rbbp7, Sap18b, Sap30, Sin3a, Sin3b, Smad3, Smg5, Smg6, Sp1,
Sp3, Terf1, Terf2, Terf2ip, Tert, Tgfb1, Tinf2, Tnks, Ube3a, Wrn, Wt1, Xrcc5, Xrcc6, Ywhae, Znfx1

Pathway: Regulation of Telomerase
